Organism: Homo sapiens
Source: miEAA, miRWalk GO mature

microRNAs (103):
hsa-miR-222-3p hsa-miR-1229-3p hsa-miR-193b-3p hsa-miR-142-3p hsa-miR-130b-3p hsa-miR-151a-3p hsa-miR-133a-3p hsa-miR-877-3p hsa-miR-324-5p hsa-miR-30c-5p hsa-miR-361-5p hsa-miR-148a-3p hsa-miR-7-5p hsa-let-7a-5p hsa-miR-148b-5p hsa-let-7c-5p hsa-miR-191-5p hsa-miR-148b-3p hsa-miR-26a-5p hsa-miR-182-5p hsa-miR-106b-5p hsa-miR-744-5p hsa-miR-192-5p hsa-miR-15b-5p hsa-miR-152-3p
hsa-miR-32-5p hsa-miR-769-5p hsa-miR-92a-1-5p hsa-miR-93-5p hsa-miR-221-3p hsa-miR-17-5p hsa-let-7e-5p hsa-miR-29c-3p hsa-miR-1303 hsa-miR-200a-3p hsa-miR-155-5p hsa-miR-93-3p hsa-miR-128-3p hsa-miR-214-3p hsa-miR-125b-5p hsa-miR-181b-5p hsa-miR-1287-5p hsa-miR-18a-5p hsa-miR-215-5p hsa-miR-615-3p hsa-miR-99a-5p hsa-miR-185-5p hsa-miR-23b-3p hsa-miR-196a-5p hsa-miR-124-3p
hsa-miR-92b-3p hsa-miR-149-5p hsa-miR-425-5p hsa-miR-342-5p hsa-miR-346 hsa-miR-25-3p hsa-miR-1-3p hsa-miR-421 hsa-miR-423-5p hsa-miR-331-3p hsa-miR-378a-3p hsa-miR-132-3p hsa-miR-23a-3p hsa-miR-30a-5p hsa-miR-375-3p hsa-miR-98-5p hsa-miR-423-3p hsa-miR-1260b hsa-miR-940 hsa-miR-183-5p hsa-miR-107 hsa-miR-484 hsa-miR-92a-3p hsa-miR-16-5p hsa-miR-378a-5p
hsa-miR-15a-5p hsa-miR-186-5p hsa-miR-19b-3p hsa-miR-760 hsa-miR-122-5p hsa-let-7b-5p hsa-miR-18a-3p hsa-miR-26b-5p hsa-miR-30b-5p hsa-miR-877-5p hsa-miR-219a-5p hsa-miR-1236-3p hsa-miR-10b-5p hsa-miR-30e-5p hsa-miR-9-5p hsa-miR-1180-3p hsa-miR-185-3p hsa-miR-10a-5p hsa-miR-1226-3p hsa-miR-320a-3p hsa-miR-24-3p hsa-miR-100-5p hsa-miR-20a-5p hsa-miR-335-5p hsa-miR-320b
hsa-miR-296-3p hsa-miR-769-3p hsa-miR-324-3p

microRNA set: GO0002479 antigen processing and presentation of exogenous peptide antigen via mhc class i tap dependent
